# myostatin-related muscle hypertrophy

Organism: Mus musculus
Source: Alliance of Genome Resources disease annotations
Evidence codes: IEA electronic annotation; TAS traceable author statement

A muscle tissue disease characterized by increased muscle bulk and strength that has material basis in homozygous mutation in the MSTN gene on chromosome 2q32.2.

Associated genes (1):
- Mstn (myostatin): implicated, TAS (Mstn<tm1Sjl>) PMID:9139826; TAS (Mstn<Cmpt>) PMID:9335610 | implicated via orthology, IEA based on MSTN (Hsa)

Identifier: DOID:0111072
Synonyms: MSLHP; MSTN-RELATED CONDITION; muscle hypertrophy syndrome
Parent terms: is a muscle tissue disease; is a Hypertrophy
